# NR3C1 34362910 ChIP-Seq WistarRat Hippocampus

Organism: Homo sapiens
Source: Enrichr library ChEA 2022
Set type: target genes near binding peaks of a transcription factor in ChIP experiments
Resource: https://maayanlab.cloud/chea3/

Genes (647):
ABCC4 ABHD17A ADAMTS10 ADAMTS2 ADAMTS9 ADAMTSL4 ADARB1 ADD2 ADGRB3 ADGRF5 ADGRL3 ADK ADRA2C AFF3 AGBL5 AGFG1 AGPAT4 AHCYL1 AJAP1 AKAP7 ALDOB ALOXE3 ANAPC16 ANGPTL4 ANKRD13A
ANKRD13D ANKS1A ANKS1B ANXA11 AP3B1 APBB1IP APOLD1 APTX ARAP2 ARHGAP22 ARHGAP26 ARHGAP31 ARHGAP39 ARHGEF18 ARHGEF3 ARHGEF37 ARPC5L ARRB1 ARRDC1 ARRDC2 ARSB ART3 ASIP ASPA ATF1
ATG13 ATOH8 ATP10A ATP1A2 ATP2A2 ATP2B2 ATP6V0D2 ATP6V0E1 ATP8A2 ATP9A AXL BAK1 BCAN BCAT1 BCL2L1 BDNF BEND5 BRK1 BSN BTD BTRC C4A CAB39L CACNA2D3 CACNA2D4
CAMK1D CAMK2A CAMK2D CAMK4 CAPN9 CAPZB CBLB CCDC121 CCDC33 CCDC51 CCDC6 CCDC81 CCDC85A CCDC88C CCNG1 CD101 CD6 CDC14A CDC37L1 CDC42EP3 CDH13 CDH22 CDH26 CDK6 CDKN1A
CDKN3 CEP350 CERS6 CFDP1 CHKA CHORDC1 CHST1 CIART CIPC CLMN CMTM8 CNIH2 CNKSR3 COG5 COL25A1 COPB2 CORO2B COTL1 CPNE4 CRYAB CSMD1 CSMD2 CSRNP3 CST7 CTTNBP2NL
CYFIP1 CYP2U1 CYTH1 DACH1 DAGLA DDC DEAF1 DGKB DGKI DGKZ DHRS7B DIAPH3 DIP2C DISC1 DKC1 DLG2 DLGAP1 DMXL2 DNAJB5 DOCK9 DPF1 DUSP1 EDC3 EDEM3 EFCAB5
EFHD1 EHD3 ELL ELMO1 ELMO2 ELMOD3 ELP3 EML6 ENC1 ENOX1 EPAS1 ERC2 ERGIC1 ETNPPL EVA1C EYA1 EYA3 F3 FAM107A FAM107B FAM117B FAM120B FAM168A FAM53B FANCA
FANCI FARP1 FAT3 FBXL18 FBXO28 FGF2 FKBP10 FKBP3 FKBP5 FLNB FLT1 FNDC3B FNTB FOCAD FOXO3 FREM2 FRMD4B FRMD6 FRY FSD2 FZD4 GAB1 GABRB1 GADD45G GALNT10
GALNT16 GALNTL6 GAS7 GFRA1 GIT1 GJB6 GLRA3 GLUL GNAI2 GNPTAB GOT1 GPATCH8 GPD1 GPM6B GPSM1 GRIA1 GRIA2 GYG1 HCLS1 HHAT HHIPL1 HIF3A HIGD1B HIP1 HMBOX1
HSPA14 HTR4 HTRA1 IFRD1 IL6R ILF2 IMPA1 INCA1 ING2 INPP5D INSR IP6K2 ITGA1 ITGAE ITPR1 JARID2 KALRN KAT6A KAT6B KCNAB2 KCNG2 KCNIP1 KCNJ6 KCNK1 KCNQ2
KDM3A KDM4A KDM5A KIF16B KIF17 KIF1C KIF26B KIF3C KIF6 KLF13 KLF15 KLF2 KLF9 KLHL2 KLHL29 KREMEN1 KRT26 LAMB2 LAMC1 LANCL1 LASP1 LATS1 LCN2 LDLRAD3 LETM1
LGI3 LIMCH1 LIMD2 LIMS2 LIPC LIPE LMO7 LMOD1 LPP LRIG1 LRIG2 LRP4 LRRC7 LRRC73 LRRTM3 LRSAM1 LSS LTA4H LUZP1 LY75 LYST MAD1L1 MAFK MAGI2 MAN1C1
MAP1B MAP1LC3B MAP3K6 MAP3K8 MAP4 MAP4K4 MAPK3 MAPK4 MAPT MAST3 MATN2 MBD2 MBLAC2 MBP MCPH1 MCTP1 MCTP2 MECR MED13 MED16 MED9 MEF2D MEGF9 MERTK METTL24
MFAP3L MFSD2A MGST2 MICAL1 MICAL2 MICU1 MKNK2 MLC1 MPPED1 MPRIP MRAP2 MSI2 MT2A MTCL3 MTDH MTG2 MTMR2 MTOR MTUS2 MXD4 MYBPC1 MYO18B MYRIP NAT14 NAV2
NCDN NCKAP5 NCOR2 NDRG2 NEDD4L NEDD9 NEGR1 NELL1 NELL2 NFE2L1 NFIA NFIB NFKB1 NFKBIA NHLRC2 NMNAT2 NOL4 NOTCH4 NPLOC4 NRL NRXN2 NSMAF NT5C2 NTRK2 NUDT9
NXN NYAP2 NYX OTUD7A OTUD7B P2RX1 P4HA2 PACS2 PAFAH2 PALM PAMR1 PAN3 PAQR8 PARD3 PARS2 PARVA PARVB PBX4 PDE4B PDE4DIP PDE5A PDE7B PDGFB PDXK PEBP1
PER1 PER2 PFKFB2 PGM1 PHACTR3 PHKB PHYHD1 PIK3C2A PKD1L3 PLA2G4A PLB1 PLCL1 PLEK PLGRKT PLIN4 PLSCR1 PLXNA2 PMM1 PNKD POGZ POLK POLR3B POP5 POU2F3 PPARA
PPM1E PPM1H PPP1CC PPP1R14B PPP1R16B PPP1R21 PPP2R2C PPP3CA PRDM11 PRICKLE2 PRKAG1 PRKCA PRKCB PRKCH PRKCZ PRODH PROKR2 PRPF18 PSMA6 PTCHD4 PTK2B PTPN11 PTPN9 PTPRM PTPRR
PXN PYGM R3HCC1L RAB31 RAD51C RALGAPA2 RAPGEF2 RAPGEF4 RBFOX2 RBM20 RBM22 RBPMS RCAN2 RERE RGP1 RGS3 RGS7 RGS7BP RHBDL3 RIN3 RNF10 RNF43 ROBO1 RPH3AL RPL27
RPS14 RPS6KA5 RPS6KC1 RTF1 RTN3 SARAF SCUBE1 SDK2 SERINC3 SESN1 SETD2 SEZ6L SFSWAP SGK1 SGMS1 SGPP2 SH2D3C SH2D6 SH3BP5 SHISA6 SHROOM2 SIK3 SIPA1 SIPA1L1 SIPA1L3
SLC12A8 SLC15A2 SLC17A7 SLC24A2 SLC24A4 SLC25A17 SLC25A25 SLC26A4 SLC2A13 SLC38A9 SLC39A14 SLC3A2 SLC4A5 SLC4A8 SLC6A19 SLC7A11 SLC7A14 SLC8B1 SLC9A9 SLCO2A1 SLIT1 SLIT3 SMAD7 SMARCA5 SMARCD1
SMARCD2 SMC5 SMG1 SMOX SMURF1 SNPH SNX27 SNX29 SNX9 SORT1 SOX13 SP2 SPAG1 SPAG5 SPICE1 SPIDR SPIRE1 SPRED1 SRGAP2 SRGN ST3GAL3 ST3GAL5 ST7 STIP1 STK38L
STX18 STX6 SUCO SULF2 SULT1A1 SULT2A1 SUPT6H SUSD6 SV2B SWAP70 SYBU SYDE2 SYN3 SYNPO SYT1 SYT7 TBC1D10A TBC1D14 TBC1D31 TBC1D4 TBC1D5 TBC1D8 TBCEL TCF4 TENM4
TESC TGFBR3 THADA THSD7B TICAM2 TIFA TIMP3 TINAGL1 TMBIM1 TMEM185B TMEM52 TMOD2 TMPO TMPRSS6 TNIK TNRC18 TNS1 TNS2 TNS3 TPT1 TRAK1 TRIM37 TRIO TRIT1 TRPC4
TRPM1 TRPM2 TRPM3 TRUB1 TSNAX TSPYL2 TSSK6 TTC23 TTC28 TTC3 TTC7A TTC7B TXLNB TXNIP UBAC2 UBP1 UCP2 UGT2A1 UGT2B15 UNC5B UQCRC1 USP13 USP2 USP36 USP54
UTRN VANGL1 VAV2 VAV3 VMP1 VWA1 WBP1L WDFY1 WDR59 WDR91 WIPF3 XXYLT1 YEATS4 ZBTB16 ZBTB20 ZCCHC24 ZCRB1 ZEB2 ZFP36 ZMIZ1 ZMYND8 ZNF740

Study: PMID:34362910
